PD230213
Homo sapiens, Probes & Drugs

Targets (5):
- ALDH1A1 (aldehyde dehydrogenase 1 family member A1): biochemical pActivity 4.45
- HPGD (15-hydroxyprostaglandin dehydrogenase): biochemical pActivity 4.45
- KDM4E (lysine demethylase 4E): biochemical pActivity 5.15
- LMNA (lamin A/C): biochemical pActivity 5.25
- NPSR1 (neuropeptide S receptor 1): biochemical pActivity 5.7
